# RNA lariat debranching enzyme activity

Organism: Dictyostelium discoideum
Source: Gene Ontology annotations
Aspect: molecular function
Evidence codes: IBA biological aspect of ancestor; IEA electronic annotation

Catalysis of the hydrolysis of branched RNA structures that contain vicinal 2'-5'- and 3'-5'-phosphodiester bonds at a branch point nucleotide.

Genes annotated directly (1):
- DDB_G0280259 (hypothetical protein): enables, IBA; IEA

Identifier: GO:0008419
Parent terms: is a RNA endonuclease activity producing 5'-phosphomonoesters, hydrolytic mechanism
